# tricarboxylic acid cycle

Organism: Arabidopsis thaliana
Source: Gene Ontology annotations
Aspect: biological process
Evidence codes: IBA biological aspect of ancestor; IEA electronic annotation; IMP mutant phenotype; ISS sequence or structural similarity; TAS traceable author statement

A nearly universal metabolic pathway in which the acetyl group of acetyl coenzyme A is effectively oxidized to two CO2 and four pairs of electrons are transferred to coenzymes. The acetyl group combines with oxaloacetate to form citrate, which undergoes successive transformations to isocitrate, 2-oxoglutarate, succinyl-CoA, succinate, fumarate, malate, and oxaloacetate again, thus completing the cycle. In eukaryotes the tricarboxylic acid is confined to the mitochondria. See also glyoxylate cycle.

Genes annotated directly (9):
- PPC4 (phosphoenolpyruvate carboxylase 4): acts upstream of or within, ISS PMID:12805623 | involved in, IEA
- IDH-V (isocitrate dehydrogenase V): acts upstream of or within, TAS PMID:17468208 | involved in, IEA; IBA
- IDH1 (isocitrate dehydrogenase 1): acts upstream of or within, TAS PMID:17468208 | involved in, IEA; IBA
- ATCS (Citrate synthase family protein): acts upstream of or within, TAS PMID:8979399 | involved in, IEA; IBA
- AT5G67490 (succinate dehydrogenase assembly factor): acts upstream of or within, IMP PMID:29930107
- SDH4 (succinate dehydrogenase subunit 4): acts upstream of or within, TAS PMID:12374303 | involved in, IEA
- IDH2 (isocitrate dehydrogenase subunit 2): acts upstream of or within, TAS PMID:17468208 | involved in, IEA; IBA
- IDH-VI (isocitrate dehydrogenase VI): acts upstream of or within, TAS PMID:16527867 | involved in, IEA; IBA
- IDH-III (isocitrate dehydrogenase III): acts upstream of or within, TAS PMID:16527867 | involved in, IEA; IBA

Genes annotated directly: involved in, IBA (11):
AT5G65750 ICDH IDH-IV c-NAD-MDH2 AT5G14590 cICDH AT5G58330 AT3G55410 SDHAF2 c-NAD-MDH1 c-NAD-MDH3

Genes annotated directly: involved in, IEA (19):
PPC1, SDH1-1, PMDH2, SDH7, SDH8, mMDH1, SDH3-1, SDH1-2, mMDH2, SDH2-1, SDH2-3, PPC2, SDH5, PPC3, SDH3-2, MDH, SDH6, PMDH1, SDH2-2

Genes annotated directly: involved in, IBA; IEA (7):
ACO2, AT5G08300, ACO3, ACO1, CSY2, CSY3, AT5G23250

Genes annotated directly: involved in, IEA; IBA (7):
FUM2, AT4G26910, CSY5, FUM1, AT2G20420, AT5G55070, CSY1

Identifier: GO:0006099
Synonyms: citric acid cycle; Krebs cycle; oxidative TCA cycle; TCA cycle
Parent terms: is a primary metabolic process; part of aerobic respiration
